# HNF4A (hepatocyte nuclear factor 4 alpha) (part 6 of 8)

Organism: Homo sapiens
Source: GTRD 20.06
Method: at least one ChIP-seq meta-cluster of the factor in the promoter, -1000 to +100 bp from the transcription start site

Bound genes, continued:
LOXL1-AS1, LOXL3, LOXL4, LPA, LPAL2, LPAR1, LPAR2, LPAR5, LPAR6, LPCAT2, LPCAT3, LPCAT4, LPGAT1, LPGAT1-AS1, LPIN1, LPIN2, LPIN3, LPP, LPP-AS2, LPXN, LRAT, LRATD1, LRATD2, LRBA, LRCH1,
LRCH3, LRCH4, LRFN2, LRFN3, LRFN4, LRFN5, LRG1, LRGUK, LRIF1, LRIG1, LRIG2, LRIG2-DT, LRIG3, LRIG3-DT, LRIT3, LRMDA, LRP1, LRP1-AS, LRP10, LRP11, LRP12, LRP1B, LRP2, LRP2BP, LRP2BP-AS1,
LRP3, LRP4, LRP4-AS1, LRP5, LRP5L, LRP6, LRPAP1, LRPPRC, LRR1, LRRC1, LRRC10B, LRRC14, LRRC14B, LRRC15, LRRC19, LRRC23, LRRC24, LRRC27, LRRC28, LRRC3-DT, LRRC31, LRRC32, LRRC34, LRRC34P2, LRRC36,
LRRC37A3, LRRC37A5P, LRRC37A6P, LRRC37A7P, LRRC37B, LRRC4, LRRC40, LRRC41, LRRC42, LRRC43, LRRC45, LRRC46, LRRC47, LRRC49, LRRC51, LRRC52-AS1, LRRC56, LRRC57, LRRC58, LRRC59, LRRC61, LRRC63, LRRC66, LRRC71, LRRC73,
LRRC74A, LRRC74B, LRRC75A, LRRC75B, LRRC78P, LRRC8A, LRRC8B, LRRC8C, LRRC8C-DT, LRRC8D, LRRC8E, LRRC9, LRRCC1, LRRD1, LRRFIP1, LRRFIP2, LRRK2, LRRN1, LRRN2, LRRN3, LRRTM3, LRSAM1, LRTM1, LRWD1, LSAMP,
LSG1, LSM1, LSM10, LSM11, LSM12, LSM14A, LSM14B, LSM2, LSM3, LSM4, LSM5, LSM6, LSM7, LSM8, LSP1, LSP1P2, LSR, LSS, LST1, LTA4H, LTAP1, LTB4R, LTB4R2, LTBP1, LTBP2,
LTBP3, LTBP4, LTBR, LTF, LTK, LTN1, LTO1, LTV1, LUC7L, LUC7L2, LUC7L3, LUCAT1, LUM, LURAP1L, LURAP1L-AS1, LUZP1, LXN, LY6G5C, LY6G6D, LY6S-AS1, LY75, LY75-CD302, LYAR, LYL1, LYN,
LYNX1, LYPD1, LYPD3, LYPD5, LYPD6, LYPD6B, LYPLA1, LYPLA2, LYPLAL1, LYPLAL1-DT, LYRM1, LYRM2, LYRM4, LYRM7, LYRM9, LYSET, LYSMD1, LYSMD2, LYSMD3, LYSMD4, LYST, LYZ, LZIC, LZTFL1, LZTR1,
LZTS1, LZTS2, LZTS3, M6PR, MAB21L3, MAB21L4, MACC1, MACF1, MACIR, MACO1, MACROD1, MACROD2, MACROH2A1, MACROH2A2, MAD1L1, MAD2L1, MAD2L1BP, MAD2L2, MADCAM1, MADD, MAEA, MAEL, MAF, MAF1, MAFA,
MAFB, MAFF, MAFG, MAFK, MAFTRR, MAG, MAGEA12, MAGED1, MAGED2, MAGEF1, MAGI1, MAGI1-IT1, MAGI2, MAGI2-AS3, MAGI3, MAGIX, MAGOH, MAGOH-DT, MAGOHB, MAGT1, MAHAC, MAIP1, MAJIN, MAK, MAK16,
MAL2, MALAT1, MALL, MALRD1, MALSU1, MALT1, MALT1-AS1, MAMDC2, MAMDC4, MAML1, MAML2, MAML3, MAMLD1, MAMSTR, MAN1A1, MAN1A2, MAN1B1, MAN1B1-DT, MAN1C1, MAN2A1, MAN2A2, MAN2B1, MAN2B2, MAN2C1, MANBA,
MANBAL, MANCR, MANEA, MANEA-DT, MANEAL, MANF, MANSC1, MAOA, MAOB, MAP10, MAP1A, MAP1LC3A, MAP1LC3B, MAP1LC3B2, MAP1S, MAP2, MAP2K1, MAP2K2, MAP2K3, MAP2K4, MAP2K5, MAP2K5-DT, MAP2K6, MAP2K7, MAP3K1,
MAP3K10, MAP3K11, MAP3K12, MAP3K13, MAP3K14, MAP3K19, MAP3K2, MAP3K2-DT, MAP3K20, MAP3K20-AS1, MAP3K21, MAP3K3, MAP3K4, MAP3K4-AS1, MAP3K5, MAP3K5-AS1, MAP3K6, MAP3K7, MAP3K7CL, MAP3K8, MAP3K9, MAP3K9-DT, MAP4, MAP4K1, MAP4K2,
MAP4K3, MAP4K3-DT, MAP4K4, MAP4K5, MAP6D1, MAP7, MAP7-AS1, MAP7D1, MAP7D2, MAPDA, MAPK1, MAPK10, MAPK11, MAPK12, MAPK13, MAPK14, MAPK15, MAPK1IP1L, MAPK3, MAPK4, MAPK6, MAPK6-DT, MAPK7, MAPK8, MAPK8IP1,
MAPK8IP2, MAPK8IP3, MAPK9, MAPK9-DT, MAPKAP1, MAPKAPK2, MAPKAPK3, MAPKAPK5, MAPKAPK5-AS1, MAPKBP1, MAPRE2, MAPRE3, MAPT, MARCHF1, MARCHF10, MARCHF2, MARCHF3, MARCHF4, MARCHF5, MARCHF6, MARCHF6-DT, MARCHF7, MARCHF8, MARCHF9, MARCKS,
MARF1, MARK1, MARK2, MARK3, MARK4, MARS1, MARS2, MARVELD1, MARVELD2, MARVELD3, MASP1, MASP2, MAST1, MAST2, MAST3, MAST4, MASTL, MAT1A, MAT2A, MAT2B, MATCAP1, MATCAP2, MATK, MATN1, MATN1-AS1,
MATN2, MATN3, MATN4, MATR3, MAU2, MAVS, MAX, MAX-AS1, MAZ, MB, MB21D2, MBD1, MBD2, MBD3, MBD3L1, MBD4, MBD5, MBD6, MBIP, MBL1P, MBL2, MBLAC1, MBLAC2, MBNL1, MBNL1-AS1,
MBNL2, MBNL3, MBOAT1, MBOAT2, MBOAT7, MBP, MBTD1, MBTPS1, MBTPS2, MC1R, MC3R, MC4R, MC5R, MCAM, MCAT, MCC, MCCC1, MCCC2, MCCD1P1, MCEE, MCF2L, MCF2L2, MCFD2, MCHR1, MCIDAS,
MCL1, MCM10, MCM2, MCM3, MCM3AP, MCM3AP-AS1, MCM4, MCM5, MCM7, MCM8, MCM8-AS1, MCM9, MCMBP, MCMDC2, MCOLN1, MCOLN3, MCPH1, MCPH1-DT, MCRIP1, MCRIP2, MCRS1, MCTP1, MCTP2, MCTS1, MCTS2,
MCU, MCUB, MCUR1, MCUR1-AS1, MDC1, MDFI, MDFIC, MDGA1, MDH1, MDH1B, MDH2, MDK, MDM2, MDM4, MDN1, MDP1, ME1, ME2, ME3, MEA1, MEAF6, MEAK7, MECOM, MECP2, MECR,
MED1, MED10, MED11, MED12, MED12L, MED13, MED13L, MED14, MED15, MED15P9, MED16, MED17, MED18, MED19, MED20, MED21, MED22, MED23, MED24, MED25, MED26, MED27, MED28, MED28-DT, MED29,
MED30, MED31, MED4, MED6, MED7, MED8, MED9, MEF2A, MEF2C, MEF2C-AS1, MEF2C-AS2, MEF2D, MEG3, MEGF10, MEGF11, MEGF6, MEGF8, MEGF9, MEI1, MEIG1, MEIOB, MEIOC, MEIS1, MEIS2, MELK,
MELTF, MELTF-AS1, MEMO1, MEMO1P4, MEN1, MEOX2, MEP1A, MEP1B, MEPCE, MERTK, MESD, MEST, MET, METAP1, METAP1D, METAP2, Metazoa_SRP, METRN, METRNL, METTL1, METTL13, METTL14, METTL14-DT, METTL15, METTL16,
METTL17, METTL18, METTL21A, METTL22, METTL23, METTL25, METTL25B, METTL26, METTL27, METTL2A, METTL2B, METTL3, METTL4, METTL5, METTL6, METTL8, METTL9, MEX3A, MEX3B, MEX3C, MEX3D, MFAP1, MFAP2, MFAP3, MFAP4,
MFF, MFF-DT, MFGE8, MFHAS1, MFN1, MFN2, MFNG, MFRP, MFSD1, MFSD11, MFSD12, MFSD2A, MFSD6, MFSD6L, MFSD8, MGA, MGAM, MGAM2, MGAT1, MGAT2, MGAT4A, MGAT4B, MGAT4C, MGAT5, MGAT5B,
MGC12916, MGC16275, MGLL, MGME1, MGMT, MGP, MGRN1, MGST1, MGST2, MGST3, MHENCR, MIA, MIA2, MIA2-AS1, MIA3, MIAT, MIB1, MIB2, MICA, MICAL1, MICAL2, MICAL3, MICALL1, MICALL2, MICB,
MICOS10, MICOS10-DT, MICOS13, MICU1, MICU2, MICU3, MID1, MID1IP1, MIDEAS, MIDEAS-AS1, MIDN, MIEF1, MIEF2, MIEN1, MIER1, MIER2, MIER3, MIF, MIF4GD, MIF4GD-DT, MIGA1, MIGA2, MIIP, MILIP, MILR1,
MIMS1, MIMS2, MINCR, MINDY1, MINDY2, MINDY2-DT, MINDY3, MINDY4, MINDY4B, MINK1, MINPP1, MIOS, MIOX, MIPEP, MIPEPP3, MIPOL1, MIR100HG, MIR101-2, MIR1197, MIR1203, MIR1225, MIR1226, MIR122HG, MIR1238, MIR124-1HG,
MIR1243, MIR1245B, MIR1249, MIR1250, MIR1252, MIR1258, MIR1273C, MIR1276, MIR1284, MIR1289-1, MIR1290, MIR1293, MIR1302-3, MIR130A, MIR130AHG, MIR132, MIR1322, MIR133A1HG, MIR135B, MIR141, MIR145, MIR146B, MIR1470, MIR148A, MIR148B,
MIR149, MIR150, MIR152, MIR153-1, MIR1538, MIR155HG, MIR1587, MIR17HG, MIR181A2HG, MIR184, MIR190A, MIR191, MIR1915, MIR1915HG, MIR193A, MIR193BHG, MIR194-1, MIR194-2HG, MIR200A, MIR200C, MIR200CHG, MIR203A, MIR203B, MIR2052HG, MIR208B,
MIR210, MIR210HG, MIR211, MIR2113HG, MIR2117HG, MIR212, MIR219A1, MIR219A2HG, MIR223HG, MIR2276, MIR22HG, MIR23A, MIR27A, MIR298, MIR300, MIR301B, MIR3065, MIR30A, MIR30C1, MIR30D, MIR3124, MIR3128, MIR3131, MIR3142HG, MIR3143,
MIR3147, MIR3147HG, MIR3150BHG, MIR3153, MIR3161, MIR3163, MIR3165, MIR3166, MIR3174, MIR3178, MIR3180-4, MIR3180-5, MIR3181, MIR3183, MIR3188, MIR3189, MIR3190, MIR3193, MIR3198-1, MIR31HG, MIR3202-1, MIR320A, MIR323A, MIR325HG, MIR345,
MIR34AHG, MIR3613, MIR3619, MIR3621, MIR3622B, MIR3646, MIR3649, MIR3659, MIR365A, MIR365BHG, MIR3661, MIR3663, MIR3666, MIR3678, MIR3680-1, MIR3680-2, MIR3681HG, MIR375, MIR378A, MIR378D2HG, MIR378H, MIR3912, MIR3913-1, MIR3918, MIR3921,
MIR3922, MIR3923, MIR3926-2, MIR3928, MIR3935, MIR3936HG, MIR3939, MIR3944, MIR3976HG, MIR425, MIR4254, MIR4258, MIR4259, MIR4266, MIR4269, MIR4276, MIR4277, MIR429, MIR4312, MIR4314, MIR4317, MIR4428, MIR4434, MIR4437, MIR4448,
MIR4449, MIR4453HG, MIR4456, MIR4458HG, MIR4466, MIR4470, MIR4482, MIR4488, MIR4489, MIR4492, MIR4497, MIR449C, MIR4500HG, MIR4505, MIR4512, MIR4513, MIR4515, MIR4519, MIR4520-2, MIR4521, MIR4522, MIR4525, MIR4530, MIR4531, MIR4536-2,
MIR4632, MIR4637, MIR4638, MIR4645, MIR4661, MIR4664, MIR4665, MIR4669, MIR4670, MIR4672, MIR4673, MIR4674, MIR4676, MIR4677, MIR4692, MIR4696, MIR4708, MIR4710, MIR4715, MIR4716, MIR4726, MIR4727, MIR4729, MIR4733, MIR4733HG,
MIR4734, MIR4740, MIR4754, MIR4757, MIR4773-2, MIR4777, MIR4780, MIR4783, MIR4790, MIR4795, MIR4799, MIR4802, MIR4999, MIR499B, MIR5000, MIR5003, MIR500B, MIR5087, MIR509-2, MIR509-3, MIR5091, MIR5093, MIR5094, MIR5188, MIR5189,
MIR5191, MIR519D, MIR548AA1, MIR548AL, MIR548AP, MIR548AQ, MIR548AW, MIR548H2, MIR548J, MIR549A, MIR550B1, MIR554, MIR5587, MIR5588, MIR5589, MIR567, MIR5684, MIR5687, MIR5694, MIR5695, MIR5696, MIR5698, MIR5699, MIR5700, MIR5702,
MIR5706, MIR5707, MIR5708, MIR574, MIR5787, MIR583HG, MIR584, MIR587, MIR589, MIR596, MIR6068, MIR6070, MIR6078, MIR6080, MIR6081, MIR6088, MIR6089, MIR6090, MIR6124, MIR615, MIR616, MIR618, MIR624, MIR626, MIR629,
MIR634, MIR638, MIR640, MIR641, MIR645, MIR6508, MIR6509, MIR657, MIR659, MIR6715A, MIR6715B, MIR6720, MIR6735, MIR6737, MIR6745, MIR6749, MIR676, MIR6771, MIR6779, MIR6781, MIR6782, MIR6786, MIR6790, MIR6802, MIR6815,
MIR6821, MIR6827, MIR6835, MIR6853, MIR6855, MIR6856, MIR6860, MIR6864, MIR6865, MIR6877, MIR6892, MIR7-3, MIR7-3HG, MIR7153, MIR7155, MIR7157, MIR7160, MIR758, MIR759, MIR760, MIR762, MIR762HG, MIR7845, MIR7850, MIR7973-1,
MIR7974, MIR7977, MIR8058, MIR8059, MIR8071-2, MIR9-1HG, MIR9-3HG, MIR933, MIR942, MIR99AHG, MIRLET7I, MIRLET7IHG, MIS12, MIS18A, MIS18A-AS1, MIS18BP1, MISFA, MISO1, MISP, MISP3, MITD1, MITF, MIX23, MIXL1, MKI67,
MKKS, MKLN1, MKLN1-AS, MKNK1, MKNK1-AS1, MKNK2, MKRN1, MKRN2, MKRN2OS, MKRN3, MKRN4P, MKS1, MKX, MLEC, MLF1, MLF1-DT, MLF2, MLH1, MLH3, MLIP-IT1, MLKL, MLLT1, MLLT10, MLLT3, MLLT6,
MLN, MLPH, MLST8, MLX, MLXIP, MLXIPL, MLYCD, MMAB, MMACHC, MMADHC, MMADHC-DT, MMD, MME, MMEL1, MMEL1-AS1, MMP1, MMP11, MMP14, MMP15, MMP17, MMP19, MMP2, MMP20, MMP24OS, MMP28,
MMP7, MMRN1, MMS19, MMS22L, MMUT, MN1, MNAT1, MND1, MNMIP1, MNS1, MNT, MNX1, MOAP1, MOB1A, MOB1B, MOB3A, MOB3B, MOB3C, MOB4, MOCOS, MOCS1, MOCS2, MOCS2-DT, MOCS3, MOGAT1,
MOGAT2, MOGAT3, MOGS, MOK, MON1A, MON1B, MON2, MON2-AS1, MORC1, MORC2, MORC2-AS1, MORC3, MORC4, MORF4L1, MORF4L2, MORN1, MORN2, MORN3, MORN4, MORN5, MOSMO, MOSPD1, MOSPD2, MOSPD3, MOV10,
MOV10L1, MOXD2P, MPC1, MPC1L, MPC2, MPDU1, MPDU1-AS1, MPDZ, MPG, MPHOSPH10, MPHOSPH10P1, MPHOSPH6, MPHOSPH8, MPHOSPH9, MPI, MPIG6B, MPLKIP, MPND, MPO, MPP1, MPP2, MPP3, MPPE1, MPPED2, MPRIP,
MPST, MPV17, MPV17L, MPV17L2, MPZ, MPZL1, MPZL2, MPZL3, MR1, MRAP, MRAS, MRC2, MRE11, MREG, MRFAP1, MRFAP1L1, MRFAP1L2, MRGBP, MRGPRG-AS1, MRI1, MRLN, MRM1, MRM2, MRM3, MRNIP,
MRNIP-DT, MRO, MROCKI, MROH1, MROH2B, MROH3P, MROH5, MROH6, MROH7, MROH7-TTC4, MROH8, MRPL1, MRPL10, MRPL11, MRPL12, MRPL13, MRPL14, MRPL15, MRPL16, MRPL17, MRPL18, MRPL19, MRPL2, MRPL20, MRPL20-AS1,
MRPL21, MRPL22, MRPL24, MRPL27, MRPL28, MRPL3, MRPL30, MRPL32, MRPL33, MRPL34, MRPL35, MRPL36, MRPL37, MRPL38, MRPL39, MRPL4, MRPL40, MRPL41, MRPL42, MRPL43, MRPL44, MRPL45, MRPL46, MRPL47, MRPL48,
MRPL49, MRPL50, MRPL51, MRPL52, MRPL53, MRPL54, MRPL55, MRPL57, MRPL57P6, MRPL58, MRPL9, MRPS10, MRPS11, MRPS12, MRPS14, MRPS15, MRPS16, MRPS17, MRPS18A, MRPS18B, MRPS18C, MRPS2, MRPS21, MRPS22, MRPS23,
MRPS24, MRPS25, MRPS26, MRPS27, MRPS28, MRPS30, MRPS30-DT, MRPS31, MRPS31P5, MRPS33, MRPS34, MRPS35, MRPS5, MRPS6, MRPS7, MRPS9, MRRF, MRS2, MRTFA, MRTFB, MRTO4, MS4A10, MS4A15, MS4A18, MS4A6A,
MS4A6E, MS4A7, MS4A8, MSANTD2, MSANTD2-AS1, MSANTD3, MSANTD4, MSC-AS1, MSH2, MSH3, MSH5, MSH5-SAPCD1, MSH6, MSI1, MSI2, MSL1, MSL2, MSL3, MSL3P1, MSLN, MSLNL, MSMB, MSMO1, MSMP, MSN,
MSR1, MSRA, MSRB1, MSRB2, MSRB3, MSS51, MST1, MST1L, MST1R, MSTO1, MSX1, MT-ATP6, MT-CO1, MT-CO2, MT-CO3, MT-CYB, MT-ND1, MT-ND2, MT-ND3, MT-ND4, MT-ND4L, MT-ND5, MT-RNR1, MT-RNR2, MT-TA,
MT-TC, MT-TD, MT-TE, MT-TF, MT-TG, MT-TH, MT-TI, MT-TL1, MT-TL2, MT-TM, MT-TN, MT-TP, MT-TQ, MT-TR, MT-TS2, MT-TT, MT-TV, MT-TW, MT-TY, MT1A, MT1E, MT1F, MT1G, MT1H, MT1IP,
MT1X, MT2A, MTA1, MTA1-DT, MTA2, MTA3, MTAP, MTARC1, MTARC2, MTATP6P24, MTATP6P3, MTATP8P2, MTBP, MTCH1, MTCH2, MTCL1, MTCL2, MTCO3P12, MTCO3P47, MTCP1, MTCYBP42, MTDH, MTERF1, MTERF2, MTERF3,
MTERF4, MTF1, MTF2, MTFMT, MTFP1, MTFR1, MTFR1L, MTFR2, MTG1, MTG2, MTHFD1, MTHFD1L, MTHFD2, MTHFD2L, MTHFR, MTHFS, MTHFSD, MTIF2, MTIF3, MTLN, MTM1, MTMR1, MTMR10, MTMR11, MTMR12,
MTMR14, MTMR2, MTMR4, MTMR7, MTMR8, MTMR9, MTMR9LP, MTNAP1, MTNAP1P1, MTND1P19, MTND2P11, MTND2P33, MTND3P19, MTND4LP5, MTND4P35, MTND5P1, MTND5P11, MTND6P10, MTND6P8, MTNR1A, MTO1, MTOR, MTPAP, MTPN, MTR,
MTRES1, MTREX, MTRF1, MTRF1L, MTRFR, MTRR, MTSS1, MTSS2, MTTP, MTURN, MTUS1, MTUS1-DT, MTX1, MTX2, MTX3, MUC1, MUC12, MUC12-AS1, MUC13, MUC15, MUC17, MUC20, MUC3A, MUC5AC, MUC5B,
MUCL1, MUCL3, MUL1, MUS81, MUSTN1, MUTYH, MVB12A, MVB12B, MVD, MVK, MVP, MX1, MX2, MXD1, MXD3, MXD4, MXI1, MXRA7, MXRA8, MYADM, MYB, MYBBP1A, MYBL1, MYBL2, MYBPC1,
MYBPC2, MYBPHL, MYC, MYCBP, MYCBP2, MYCBP2-AS1, MYCBPAP, MYCL, MYCN, MYD88, MYDGF, MYEF2, MYEOV, MYG1, MYH1, MYH10, MYH14, MYH15, MYH7, MYH7B, MYH9, MYH9-DT, MYL11, MYL12-AS1, MYL12A,
MYL12B, MYL3, MYL5, MYL6, MYL6B, MYL6B-AS1, MYL7, MYL9, MYLIP, MYLK, MYLK3, MYLK4, MYNN, MYO10, MYO15A, MYO15B, MYO18A, MYO19, MYO1A, MYO1B, MYO1B-AS1, MYO1C, MYO1D, MYO1D-DT, MYO1E,
MYO1H, MYO3A, MYO3B, MYO3B-AS1, MYO5A, MYO5B, MYO5C, MYO6, MYO7A, MYO7B, MYO9A, MYO9B, MYOF, MYOM1, MYOM2, MYOM3, MYORG, MYOZ3, MYPOP, MYRF, MYRF-AS1, MYRFL, MYRIP, MYSM1, MYZAP,
MZF1, MZT1, MZT2A, MZT2B, N4BP1, N4BP2, N4BP2L1, N4BP2L2, N4BP3, NAA10, NAA15, NAA16, NAA20, NAA25, NAA30, NAA35, NAA38, NAA40, NAA50, NAA50P2, NAA60, NAA80, NAAA, NAALAD2, NAALADL1,
NAALADL2, NAB1, NAB2, NABP1, NABP2, NACA, NACA4P, NACC1, NACC2, NADK, NADK2, NADSYN1, NAE1, NAF1, NAGA, NAGK, NAGLU, NAGPA, NAGPA-AS1, NAGS, NAIF1, NALT1, NAMPT, NAMPT-AS1, NANOS1,
NANOS3, NANP, NANS, NAP1L1, NAP1L4, NAP1L5P1, NAPA, NAPB, NAPEPLD, NAPG, NAPRT, NARF, NARF-AS2, NARS1, NARS2, NASP, NAT1, NAT10, NAT14, NAT16, NAT2, NAT8, NAT9, NATD1, NAV1,
NAV2, NAV2-AS3, NAXD, NAXD-AS1, NAXE, NBAS, NBEA, NBEAL1, NBEAL2, NBEAP2, NBN, NBPF1, NBPF11, NBPF12, NBPF19, NBPF25P, NBPF26, NBPF3, NBR1, NBR2, NCALD, NCAM1, NCAM1-AS2, NCAM2, NCAPD2,
NCAPD3, NCAPG, NCAPG2, NCAPH, NCAPH2, NCBP1, NCBP2, NCBP2-AS1, NCBP2AS2, NCBP2L, NCBP3, NCCRP1, NCDN, NCEH1, NCF2, NCF4, NCF4-AS1, NCK1, NCK1-DT, NCK2, NCKAP1, NCKAP1L, NCKAP5, NCKAP5-AS2, NCKAP5L,
NCKIPSD, NCLN, NCMAP, NCOA1, NCOA2, NCOA3, NCOA4, NCOA5, NCOA5LP, NCOA7, NCOA7-AS1, NCOR1, NCOR2, NCR3LG1, NCS1, NCSTN, NDC1, NDC80, NDE1, NDEL1, NDFIP1, NDFIP2, NDFIP2-AS1, NDNF, NDOR1,
NDP, NDRG1, NDRG2, NDRG3, NDRG4, NDST1, NDST2, NDST3, NDUFA10, NDUFA11, NDUFA12, NDUFA13, NDUFA2, NDUFA3, NDUFA5, NDUFA6, NDUFA6-DT, NDUFA7, NDUFA8, NDUFA9, NDUFAB1, NDUFAF1, NDUFAF2, NDUFAF2P1, NDUFAF3,
NDUFAF4, NDUFAF5, NDUFAF6, NDUFAF7, NDUFAF8, NDUFB1, NDUFB10, NDUFB11, NDUFB2, NDUFB3, NDUFB4, NDUFB5, NDUFB6, NDUFB7, NDUFB8, NDUFB9, NDUFC1, NDUFC2, NDUFC2-KCTD14, NDUFS1, NDUFS2, NDUFS3, NDUFS4, NDUFS5, NDUFS6,
NDUFS7, NDUFS8, NDUFV1, NDUFV1-DT, NDUFV2, NDUFV2-AS1, NDUFV3, NEAT1, NEBL, NECAB2, NECAB3, NECAP1, NECAP2, NECTIN1, NECTIN2, NECTIN3, NECTIN4, NEDD1, NEDD4, NEDD4L, NEDD8, NEDD8-MDP1, NEDD9, NEGR1, NEIL1,
NEIL2, NEIL3, NEK1, NEK10, NEK11, NEK2, NEK2-DT, NEK3, NEK4, NEK5, NEK6, NEK7, NEK8, NEK9, NELFA, NELFB, NELFCD, NELFE, NELL2, NEMF, NEMP1, NEMP2, NEMP2-DT, NENF, NENFP3,
NEO1, NEPRO-AS1, NES, NET1, NETO2, NEU1, NEU3, NEU4, NEURL1, NEURL1-AS1, NEURL2, NEURL3, NEURL4, NEUROD4, NEUROG3, NEXN, NF1, NF2, NFASC, NFAT5, NFATC1, NFATC2, NFATC2IP, NFATC3, NFATC4,
NFE2, NFE2L1, NFE2L1-DT, NFE2L2, NFE2L3, NFE4, NFIA, NFIA-AS1, NFIB, NFIB-AS1, NFIC, NFIL3, NFIX, NFKB1, NFKB2, NFKBIA, NFKBIB, NFKBID, NFKBIE, NFKBIL1, NFKBIZ, NFRKB, NFS1, NFU1, NFX1,
NFXL1, NFYA, NFYB, NFYC, NGDN, NGEF, NGF, NGLY1, NGRN, NHEJ1, NHERF1, NHERF2, NHERF4, NHLRC1, NHLRC2, NHLRC3, NHLRC4, NHP2, NHS, NHSL1, NHSL3, NIBAN1, NIBAN2, NIBAN3, NICN1,
NID1, NID2, NIF3L1, NIFK, NIFK-AS1, NIM1K, NIN, NINJ1, NINJ2, NINL, NIP7, NIPA1, NIPA2, NIPAL1, NIPAL3, NIPAL4, NIPBL, NIPSNAP1, NIPSNAP2, NIPSNAP3A, NISCH, NIT1, NIT2, NKAIN1, NKAIN3,
NKAIN4, NKAP, NKAPD1, NKAPP1, NKD1, NKD2, NKILA, NKIRAS1, NKIRAS2, NKPD1, NKTR, NKX3-1, NKX6-3, NLE1, NLGN1-AS1, NLGN2, NLGN4Y, NLK, NLN, NLRC4, NLRC5, NLRP1, NLRP11, NLRP12, NLRP14,
NLRP2, NLRP3, NLRP4, NLRX1, NMB, NMBR, NMD3, NME1, NME1-NME2, NME2, NME3, NME6, NME7, NMNAT1, NMNAT2, NMNAT3, NMRAL1, NMRAL2P, NMRK1, NMT1, NMT2, NMTRS-TGA3-1, NMU, NMUR1, NNMT,
NNT, NOA1, NOAZFP, NOB1, NOC2L, NOC2LP1, NOC3L, NOC4L, NOCT, NOD1, NOD2, NODAL, NOL10, NOL11, NOL12, NOL3, NOL4L, NOL4L-DT, NOL6, NOL7, NOL8, NOL9, NOLC1, NOM1, NOMO1,
NOMO3, NONO, NOP10, NOP14, NOP16, NOP2, NOP53, NOP53-AS1, NOP56, NOP58, NOP9, NOPCHAP1, NORAD, NOS1, NOS1AP, NOS2, NOS3, NOSIP, NOSTRIN, NOTCH1, NOTCH2, NOTCH2NLA, NOTCH2P1, NOTCH3, NOTUM,
NOVA1, NOVA1-DT, NOX1, NOX4, NOX4P1, NOX5, NOXA1, NOXO1, NPAS1, NPAS2, NPAT, NPB, NPC1, NPC1L1, NPC2, NPDC1, NPEPPS, NPEPPSP1, NPHP1, NPHP3, NPHP3-ACAD11, NPHP4, NPHS1, NPIPB2, NPL,
NPLOC4, NPM1, NPM2, NPM3, NPNT, NPPA-AS1, NPPB, NPPC, NPR3, NPRL2, NPRL3, NPSR1, NPSR1-AS1, NPTN, NPTX1, NPTX2, NPTXR, NPW, NPY1R, NPY6R, NQO1, NQO1-AS1, NQO1-DT, NQO2, NQO2-AS1,
NR0B2, NR1D1, NR1D2, NR1H2, NR1H3, NR1H4, NR1I2, NR1I3, NR2C1, NR2C2, NR2E1, NR2E3, NR2F1, NR2F1-AS1, NR2F2, NR2F2-AS1, NR2F6, NR3C1, NR3C2, NR4A1, NR4A1AS, NR4A2, NR4A3, NR5A1, NR5A2,
NR6A1, NRAD1, NRARP, NRAS, NRAV, NRBF2, NRBP1, NRBP2, NRCAM, NRDC, NRDE2, NREP, NRF1, NRG1, NRG2, NRG4, NRIP1, NRIP3, NRIP3-DT, NRK, NRL, NRM, NRN1, NRN1L, NRP1,
NRP2, NRROS, NRSN1, NRSN2, NRSN2-AS1, NRTN, NRXN1, NRXN1-DT, NRXN2, NRXN3, NSA2, NSD1, NSD2, NSD3, NSDHL, NSF, NSFL1C, NSG1, NSG2, NSL1, NSMAF, NSMCE1, NSMCE1-DT, NSMCE2, NSMCE3,
NSMCE4A, NSMF, NSRP1, NSUN2, NSUN3, NSUN4, NSUN5, NSUN5P1, NSUN5P2, NSUN6, NSUN7, NT5C, NT5C1A, NT5C2, NT5C3A, NT5C3B, NT5DC1, NT5DC1P2, NT5DC2, NT5DC3, NT5DC4, NT5E, NT5M, NTAN1, NTAN1P3,
NTAQ1, NTF3, NTF4, NTHL1, NTM, NTMT1, NTN4, NTNG1, NTPCR, NTRAS, NTRK1, NTRK2, NTRK3, NUAK1, NUAK2, NUB1, NUBP1, NUBP2, NUBPL, NUCB1, NUCB1-AS1, NUCB2, NUCKS1, NUCLEOLIN, NUDC,
NUDCD1, NUDCD3, NUDT1, NUDT12, NUDT13, NUDT14, NUDT15, NUDT16, NUDT16-DT, NUDT16L1, NUDT16L2P, NUDT17, NUDT18, NUDT19, NUDT19P6, NUDT2, NUDT21, NUDT22, NUDT3, NUDT4, NUDT5, NUDT6, NUDT7, NUDT8, NUDT9,
NUF2, NUFIP1, NUFIP2, NUMA1, NUMBL, NUP107, NUP133, NUP153, NUP155, NUP160, NUP188, NUP205, NUP210, NUP214, NUP35, NUP37, NUP42, NUP43, NUP50, NUP50-DT, NUP54, NUP58, NUP62, NUP62CL, NUP85,
NUP88, NUP93, NUP93-DT, NUP98, NUPR1, NUS1, NUSAP1, NUTF2, NUTM1, NUTM2A-AS1, NUTM2B-AS1, NVL, NWD1, NXF1, NXN, NXNL2, NXPE2, NXPE3, NXPH1, NXPH2, NXPH3, NXPH4, NXT1, NXT2, NYAP1,
NYAP2, NYNRIN, NYX, OAF, OARD1, OAS1, OAS2, OAS3, OASL, OASL2P, OAT, OAZ1, OAZ2, OAZ3, OBI1, OBP2B, OBSCN, OBSCN-AS1, OBSL1, OCEL1, OCIAD1, OCIAD2, OCLN, OCRL, ODAD1,
ODAD3, ODAD4, ODAM, ODAPH, ODC1, ODF2, ODF2L, ODR4, OFD1, OGA, OGDH, OGDHL, OGFOD1, OGFOD2, OGFOD3, OGFR, OGFR-AS1, OGG1, OGT, OIP5, OIP5-AS1, OLA1, OLAH, OLFM1, OLFM2,
OLFM3, OLFML1, OLFML3, OLIG1, OLMALINC, OLR1, OMA1, ONECUT1, ONECUT2, ONECUT3, OPA1, OPA3, OPCML, OPCML-IT1, OPLAH, OPN3, OPN5, OPRL1, OPRPN, OPTN, OR10AH1P, OR10J9P, OR10S1, OR13C8, OR1F12P,
OR2F1, OR2K2, OR4D9, OR4F13P, OR52P1, OR5AW1P, OR5BA1P, OR5BH1P, OR5G1P, OR6Q1, OR7C1, OR7E14P, OR7E154P, OR7E47P, OR8B6P, ORAI1, ORAI2, ORAI3, ORC1, ORC2, ORC3, ORC4, ORC5, ORC6, ORM1,
ORM2, ORMDL1, ORMDL2, ORMDL3, OS9, OSBP2, OSBPL10, OSBPL11, OSBPL1A, OSBPL3, OSBPL5, OSBPL6, OSBPL7, OSBPL8, OSBPL9, OSCAR, OSCP1, OSER1, OSER1-DT, OSGEP, OSGEPL1, OSGEPL1-AS1, OSGIN1, OSGIN2, OSMR,
OSR1, OSR2, OST4, OSTC, OSTCP1, OSTCP2, OSTF1, OSTM1, OTC, OTOA, OTOAP1, OTOF, OTOP2, OTOR, OTOS, OTUB1, OTUB2, OTUD1, OTUD3, OTUD4, OTUD5, OTUD6B, OTUD6B-AS1, OTUD7A, OTUD7B,
OTULIN, OTULIN-DT, OTULINL, OTX1, OTX2, OTX2P2, OVCA2, OVGP1, OVOL1, OVOL1-AS1, OVOL2, OVOS2P, OXCT1, OXER1, OXLD1, OXNAD1, OXR1, OXSM, OXSR1, OXT, OXTR, P2RX4, P2RX5, P2RX6, P2RX7,
P2RY2, P2RY6, P2RY8, P3H1, P3H2, P3H2-AS1, P3H3, P3H4, P4HA1, P4HA2, P4HA3, P4HB, P4HTM, PA2G4, PAAF1, PABIR1, PABIR2, PABIR3, PABPC1, PABPC1L, PABPC4, PABPN1, PACC1, PACRG, PACRG-AS1,
PACRGL, PACS1, PACS2, PACSIN1, PACSIN2, PACSIN3, PADI1, PADI2, PADI4, PADI6, PAEP, PAF1, PAFAH1B1, PAFAH1B2, PAFAH1B3, PAFAH2, PAG1, PAGE1, PAH, PAICS, PAIP1, PAIP2, PAIP2B, PAK1, PAK1IP1,
PAK2, PAK4, PAK5, PALB2, PALLD, PALM, PALM2, PALM2AKAP2, PALM3, PALMD, PALS1, PALS2, PAM, PAM16, PAMR1, PAN2, PAN3, PANK1, PANK1-AS1, PANK2, PANK3, PANK4, PANO1, PANX1, PANX2,
PAOX, PAPLN, PAPOLA, PAPOLG, PAPPA2, PAPSS1, PAPSS2, PAQR3, PAQR4, PAQR5, PAQR5-DT, PAQR6, PAQR7, PAQR8, PAQR9, PAQR9-AS1, PARAIL, PARD3, PARD3B, PARD6A, PARD6B, PARD6G, PARD6G-AS1, PARG, PARGP1,
PARK7, PARL, PARM1, PARN, PARP1, PARP10, PARP11, PARP12, PARP14, PARP16, PARP2, PARP3, PARP4, PARP6, PARP8, PARP9, PARPBP, PARS2, PART1, PARVA, PARVB, PARVG, PASK, PATJ, PATL1,
PATL1-DT, PATL2, PATZ1, PAWR, PAWRP1, PAX6, PAX8, PAX8-AS1, PAX9, PAXBP1, PAXBP1-AS1, PAXIP1, PAXIP1-DT, PBDC1, PBK, PBLD, PBRM1, PBX1, PBX1-AS1, PBX2, PBX3, PBXIP1, PC, PCAT19, PCAT7,
PCBD1, PCBD2, PCBP1, PCBP1-AS1, PCBP2, PCBP3, PCBP4, PCCA, PCCB, PCDH1, PCDH15, PCDH7, PCDH9, PCDHA12, PCDHA8, PCDHB10, PCDHB13, PCDHB7, PCDHB8, PCDHGA1, PCDHGA10, PCDHGB1, PCDHGB2, PCDHGB3, PCDHGB5,
PCDHGB6, PCDHGC3, PCED1A, PCED1B, PCF11, PCGF1, PCGF2, PCGF3, PCGF3-AS1, PCGF3-AS2, PCGF5, PCGF6, PCID2, PCIF1, PCK1, PCK2, PCLAF, PCM1, PCMT1, PCMTD1, PCMTD2, PCNA, PCNP, PCNT, PCNX1,
PCNX2, PCNX3, PCNX4, PCNX4-DT, PCOLCE, PCOLCE2, PCOTH, PCP4, PCSK1, PCSK1N, PCSK4, PCSK5, PCSK6, PCSK6-AS1, PCSK7, PCSK9, PCTP, PCYOX1, PCYOX1L, PCYT1A, PCYT1B, PCYT1B-AS1, PCYT2, PDAP1, PDCD10,
PDCD11, PDCD2, PDCD2L, PDCD4, PDCD5, PDCD6, PDCD6IP, PDCD6IPP2, PDCD7, PDCL, PDCL3, PDE11A, PDE1B, PDE2A, PDE2A-AS1, PDE3A, PDE3B, PDE4A, PDE4B, PDE4C, PDE4D, PDE4D-AS1, PDE4DIP, PDE4DIPP6, PDE5A,
PDE6D, PDE7A, PDE7B, PDE7B-AS1, PDE8A, PDE9A, PDF, PDGFA, PDGFA-DT, PDGFB, PDGFC, PDGFD, PDGFRA, PDGFRB, PDGFRL, PDHA1, PDHA1P1, PDHB, PDHX, PDIA2, PDIA3, PDIA4, PDIA5, PDIA6, PDIK1L,
PDK1, PDK2, PDK3, PDK4, PDLIM1, PDLIM1P4, PDLIM2, PDLIM4, PDLIM5, PDLIM7, PDP1, PDP2, PDPK1, PDPR, PDPR2P, PDRG1, PDS5A, PDS5B, PDSS1, PDSS2, PDX1, PDXDC1, PDXDC2P, PDXDC2P-NPIPB14P, PDXK,
PDXP, PDXP-DT, PDYN, PDYN-AS1, PDZD11, PDZD2, PDZD7, PDZD8, PDZD9, PDZK1, PDZK1IP1, PDZPH1P, PDZRN3, PEA15, PEAK1, PEAR1, PEBP1, PEBP4, PECAM1, PECR, PEDS1, PEDS1-UBE2V1, PEF1, PEG10, PELATON,
PELI1, PELI2, PELI3, PELO, PELO-AS1, PELP1, PELP1-DT, PEMT, PEPD, PER1, PER2, PER3, PERP, PES1, PET100, PET117, PEX1, PEX10, PEX11A, PEX11B, PEX11G, PEX12, PEX13, PEX14, PEX16,
PEX19, PEX2, PEX26, PEX3, PEX39, PEX5, PEX6, PFAS, PFDN1, PFDN2, PFDN4, PFDN4P1, PFDN5, PFDN6, PFKFB1, PFKFB2, PFKFB3, PFKFB3-AS1, PFKFB4, PFKL, PFKM, PFKP, PFN1, PFN2, PFN4,
PFPLP, PGA3, PGAM1, PGAM1P13, PGAM2, PGAM5, PGAP1, PGAP2, PGAP3, PGAP4, PGAP6, PGBD1, PGBD2, PGBD4, PGBD5, PGC, PGCKA1, PGD, PGF, PGGHG, PGGT1B, PGK1, PGLS, PGLS-DT, PGLYRP2,
PGLYRP4, PGM1, PGM2, PGM2L1, PGM3, PGM5, PGM5P2, PGP, PGPEP1, PGRMC1, PGRMC2, PGS1, PHACTR2, PHACTR4, PHAF1, PHAX, PHB1, PHB2, PHC2, PHC3, PHETA1, PHF1, PHF10, PHF11, PHF12,
PHF13, PHF14, PHF19, PHF2, PHF20, PHF20L1, PHF21A, PHF21B, PHF23, PHF3, PHF5A, PHF6, PHF7, PHF8, PHGDH, PHGR1, PHIP, PHKA1, PHKA2, PHKB, PHKG2, PHLDA1, PHLDA2, PHLDA3, PHLDB1,
PHLDB2, PHLDB3, PHLPP1, PHLPP2, PHOSPHO1, PHOSPHO2, PHPT1, PHRF1, PHTF1, PHTF2, PHYH, PHYHD1, PHYHIP, PHYHIPL, PHYKPL, PI15, PI16, PI3, PI4K2A, PI4K2B, PI4KA, PI4KAP2, PI4KB, PIANP, PIAS1,
PIAS2, PIAS3, PIAS4, PIBF1, PICALM, PICART1, PICK1, PIDD1, PIERCE1, PIERCE2, PIEZO1, PIF1, PIGB, PIGBOS1, PIGC, PIGF, PIGG, PIGH, PIGK, PIGL, PIGM, PIGN, PIGO, PIGO-AS1, PIGP,
PIGQ, PIGR, PIGS, PIGT, PIGU, PIGV, PIGW, PIGX, PIGZ, PIH1D1, PIH1D2, PIK3AP1, PIK3C2A, PIK3C2B, PIK3C2G, PIK3C3, PIK3CA, PIK3CA-DT, PIK3CB, PIK3CD, PIK3IP1, PIK3R1, PIK3R2, PIK3R3, PIK3R4,
PIKFYVE, PIM1, PIM2, PIM3, PIMREG, PIN1, PIN1-DT, PIN4, PINCR, PINK1, PINX1, PIP4K2A, PIP4K2B, PIP4K2C, PIP4P1, PIP4P2, PIP5K1A, PIP5K1B, PIP5K1C, PIP5KL1, PIPOX, PIR, PISD, PITHD1, PITPNA,
PITPNA-AS1, PITPNB, PITPNC1, PITPNM1, PITPNM2-AS1, PITPNM3, PITRM1, PITX1, PITX1-AS1, PITX2, PITX3, PIWIL1, PIWIL2, PIWIL4, PJA1, PJA2, PJVK, PKD1, PKD1-AS1, PKD1L1, PKD1L2, PKD1P6, PKD2, PKD2L2, PKDCC,
PKDREJ, PKHD1, PKHD1L1, PKIB, PKIG, PKLR, PKM, PKMYT1, PKN1, PKN2, PKN3, PKNOX1, PKP1, PKP2, PKP3, PKP4, PKP4-AS1, PLA1A, PLA2G12A, PLA2G12B, PLA2G15, PLA2G1B, PLA2G2A, PLA2G2C, PLA2G2E,
PLA2G4B, PLA2G4C, PLA2G4D, PLA2G4E, PLA2G4E-AS1, PLA2G4F, PLA2G6, PLA2R1, PLAA, PLAAT1, PLAAT2, PLAAT3, PLAAT4, PLAAT5, PLAC8, PLAC9, PLAC9P1, PLAG1, PLAGL1, PLAGL2, PLAT, PLAU, PLAUR, PLB1, PLBD1,
PLBD1-AS1, PLBD2, PLCB2, PLCB3, PLCB4, PLCD1, PLCD3, PLCE1-AS2, PLCG1, PLCG1-AS1, PLCH1, PLCH2, PLCL2, PLCXD1, PLCXD2, PLCZ1, PLD1, PLD2, PLD3, PLD6, PLEC, PLEK2, PLEKHA1, PLEKHA2, PLEKHA3,
PLEKHA4, PLEKHA5, PLEKHA6, PLEKHA7, PLEKHA8, PLEKHA8P1, PLEKHB1, PLEKHB2, PLEKHD1, PLEKHF1, PLEKHF2, PLEKHG1, PLEKHG2, PLEKHG3, PLEKHG4, PLEKHG5, PLEKHG6, PLEKHG7, PLEKHH1, PLEKHH2, PLEKHH3, PLEKHJ1, PLEKHM1, PLEKHM1P1, PLEKHM2,
PLEKHM3, PLEKHN1, PLEKHO1, PLEKHO2, PLEKHS1, PLG, PLGLB1, PLGLB2, PLGRKT, PLIN1, PLIN2, PLIN3, PLIN4, PLIN5, PLK1, PLK2, PLK3, PLK4, PLLP, PLOD1, PLOD2, PLOD3, PLP1, PLP2, PLPBP,
PLPP1, PLPP2, PLPP3, PLPP5, PLPP6, PLPP7, PLPPR1, PLRG1, PLS1, PLS3, PLSCR1, PLSCR3, PLSCR4, PLTP, PLXDC1, PLXNA2, PLXNA3, PLXNB1, PLXNB2, PLXNB3, PLXNC1-AS1, PLXND1, PM20D2, PMAIP1, PMEL,
PMEPA1, PMF1, PMF1-BGLAP, PMFBP1, PML, PMM1, PMP22, PMPCA, PMPCB, PMS1, PMS2, PMS2CL, PMS2P3, PMS2P4, PMVK, PNCK, PNISR, PNKD, PNKP, PNLIPRP1, PNLIPRP2, PNMA1, PNMA2, PNMA5, PNMA8B,
PNMA8C, PNMT, PNN, PNN-AS1, PNO1, PNP, PNPLA1, PNPLA2, PNPLA3, PNPLA4, PNPLA6, PNPLA7, PNPLA8, PNPO, PNPT1, PNRC1, PNRC1-DT, PNRC2, POC1A, POC1B-GALNT4, POC5, PODNL1, PODXL, PODXL2, POF1B,
POFUT1, POFUT2, POFUT3, POFUT4, POGK, POGLUT1, POGLUT2, POGLUT3, POGZ, POLA1, POLA2, POLB, POLD1, POLD2, POLD3, POLD4, POLDIP2, POLDIP3, POLE, POLE2, POLE3, POLE4, POLG, POLG-DT, POLG2,
POLH, POLI, POLK, POLL, POLM, POLN, POLQ, POLR1A, POLR1B, POLR1C, POLR1E, POLR1F, POLR1G, POLR1H, POLR1HASP, POLR2B, POLR2C, POLR2D, POLR2E, POLR2F, POLR2F-AS1, POLR2G, POLR2H, POLR2I, POLR2J,
POLR2J3-UPK3BL2, POLR2J4, POLR2K, POLR2L, POLR2M, POLR3A, POLR3B, POLR3C, POLR3D, POLR3E, POLR3F, POLR3G, POLR3GL, POLR3H, POLR3K, POLRMT, POLRMTP1, POM121, POM121C, POM121L2, POMC, POMGNT1, POMGNT2, POMP, POMT1,
POMT2, POMZP3, PON1, PON2, PON3, POP1, POP4, POP5, POP7, POPDC1, POPDC1-AS1, POR, PORCN, PORCN-DT, POT1, POTEF, POU2AF1, POU2AF3, POU2F1, POU2F2, POU2F3, POU3F2, POU6F1, POU6F2, POU6F2-AS1,
PPA1, PPA2, PPAN, PPAN-P2RY11, PPARA, PPARD, PPARG, PPARGC1A, PPARGC1B, PPAT, PPATP1, PPBP, PPCDC, PPCS, PPDPF, PPDPFL, PPEF1, PPFIA1, PPFIA3, PPFIA4, PPFIBP1, PPFIBP2, PPHLN1, PPIA, PPIAP37,
PPIAP63, PPIAP68, PPIAP81, PPIB, PPIC, PPID, PPIE, PPIEL, PPIF, PPIG, PPIH, PPIL2, PPIL3, PPIL4, PPIL6, PPIP5K2, PPL, PPM1A, PPM1B, PPM1D, PPM1E, PPM1F, PPM1G, PPM1H, PPM1J,
PPM1K, PPM1K-DT, PPM1L, PPM1M, PPM1N, PPME1, PPOX, PPP1CA, PPP1CB, PPP1CC, PPP1R10, PPP1R11, PPP1R12A, PPP1R12A-AS1, PPP1R12B, PPP1R12C, PPP1R13B, PPP1R13B-DT, PPP1R13L, PPP1R14B, PPP1R14B-AS1, PPP1R14C, PPP1R14D, PPP1R15A, PPP1R15B,
PPP1R16A, PPP1R17, PPP1R18, PPP1R1A, PPP1R1B, PPP1R1C, PPP1R2, PPP1R21, PPP1R26, PPP1R27, PPP1R35, PPP1R35-AS1, PPP1R36, PPP1R37, PPP1R3B, PPP1R3C, PPP1R3D, PPP1R3E, PPP1R3F, PPP1R42, PPP1R7, PPP1R8, PPP1R9A, PPP1R9B, PPP2CA,
PPP2CB, PPP2R1A, PPP2R1B, PPP2R2A, PPP2R2B, PPP2R2C, PPP2R2D, PPP2R3B, PPP2R3C, PPP2R5A, PPP2R5B, PPP2R5C, PPP2R5D, PPP2R5E, PPP3CA, PPP3CA-DT, PPP3CB, PPP3CB-AS1, PPP3CC, PPP3R1, PPP4C, PPP4R1, PPP4R2, PPP4R3A, PPP4R3B
